GO term: chromate transport
Species: Pseudomonas aeruginosa PAO1
Database: Gene Ontology annotations
Description: The directed movement of chromate into, out of or within a cell, or between cells, by means of some agent such as a transporter or pore.
Identifier: GO:0015703
Parent terms: is a inorganic anion transport
Aspect: biological process
Evidence codes: IEA electronic annotation

Genes annotated directly (1):
- PA4289 (transporter): involved in, IEA
